# MYELOID LEUKEMIA CELL

Organism: Homo sapiens
Source: Enrichr library TISSUES Curated 2025
Set type: genes or proteins expressed in a tissue or cell type
Resource: https://tissues.jensenlab.org/Search

Genes (66):
- BIRC5 (baculoviral IAP repeat containing 5)
- CKS1B (CDC28 protein kinase regulatory subunit 1B)
- POMP (proteasome maturation protein)
- PPAN-P2RY11 (PPAN-P2RY11 readthrough)
- CACYBP (calcyclin binding protein)
- NUF2 (NUF2 component of NDC80 kinetochore complex)
- SCARB1 (scavenger receptor class B member 1)
- PLPPR3 (phospholipid phosphatase related 3)
- TOMM22 (translocase of outer mitochondrial membrane 22)
- DMTF1 (cyclin D binding myb like transcription factor 1)
- HTATSF1 (HIV-1 Tat specific factor 1)
- CLCN6 (Cl-/H+ antiporter 6)
- GOPC (golgi associated PDZ and coiled-coil motif containing)
- TP53BP1 (tumor protein p53 binding protein 1)
- SSU72 (SSU72 homolog, RNA polymerase II CTD phosphatase)
- LYAR (Ly1 antibody reactive)
- ELF2 (E74 like ETS transcription factor 2)
- MCM7 (minichromosome maintenance complex component 7)
- MRPL16 (mitochondrial ribosomal protein L16)
- RAB5IF (RAB5 interacting factor)
- SF1 (splicing factor 1)
- VASP (vasodilator stimulated phosphoprotein)
- EGLN1 (egl-9 family hypoxia inducible factor 1)
- SOCS1 (suppressor of cytokine signaling 1)
- TGIF2-RAB5IF (TGIF2-RAB5IF readthrough)
- OS9 (OS9 endoplasmic reticulum lectin)
- SMAD2 (SMAD family member 2)
- HMGN3 (high mobility group nucleosomal binding domain 3)
- BCAP31 (B cell receptor associated protein 31)
- DESI2 (desumoylating isopeptidase 2)
- HHEX (hematopoietically expressed homeobox)
- NFE2L2 (NFE2 like bZIP transcription factor 2)
- IER2 (immediate early response 2)
- MLST8 (MTOR associated protein MLST8)
- TRPM2 (transient receptor potential cation channel subfamily M member 2)
- NFU1 (NFU1 iron-sulfur cluster scaffold)
- MLXIPL (MLX interacting protein like)
- NDUFA2 (NADH:ubiquinone oxidoreductase subunit A2)
- CHMP5 (charged multivesicular body protein 5)
- LY6E (lymphocyte antigen 6 family member E)
- PHACTR3 (phosphatase and actin regulator 3)
- FOXD3 (forkhead box D3)
- CCDC85B (coiled-coil domain containing 85B)
- TMCO1 (transmembrane and coiled-coil domains 1)
- HSDL1 (hydroxysteroid dehydrogenase like 1)
- CD44 (CD44 molecule (IN blood group))
- IL4R (interleukin 4 receptor)
- HAUS1 (HAUS augmin like complex subunit 1)
- DHX32 (DEAH-box helicase 32 (putative))
- MOGAT1 (monoacylglycerol O-acyltransferase 1)
- MYC (MYC proto-oncogene, bHLH transcription factor)
- MCL1 (MCL1 apoptosis regulator, BCL2 family member)
- TFR2 (transferrin receptor 2)
- MAGEC2 (MAGE family member C2)
- DYRK1A (dual specificity tyrosine phosphorylation regulated kinase 1A)
- CEP70 (centrosomal protein 70)
- LGALS1 (galectin 1)
- SAP30L (SAP30 like)
- PTPMT1 (protein tyrosine phosphatase mitochondrial 1)
- CXCL8 (C-X-C motif chemokine ligand 8)
- MPC1 (mitochondrial pyruvate carrier 1)
- ZNF706 (zinc finger protein 706)
- CD33 (CD33 molecule)
- XPO1 (exportin 1)
- ACOT13 (acyl-CoA thioesterase 13)
- GON7 (GON7 subunit of KEOPS complex)
